Brain - Cerebellar Hemisphere Male 50-59
Homo sapiens, Enrichr library GTEx Tissues V8 2023

Set type: genes expressed above or below average in a tissue or tissue sample
Resource: https://gtexportal.org/home/

Up-regulated or higher (100):
- ADAM22 (ADAM metallopeptidase domain 22)
- AKAIN1 (A-kinase anchor inhibitor 1)
- ALS2 (alsin Rho guanine nucleotide exchange factor ALS2)
- ATP6V1G2 (ATPase H+ transporting V1 subunit G2)
- BARHL1 (BarH like homeobox 1)
- BARHL2 (BarH like homeobox 2)
- BRICD5 (BRICHOS domain containing 5)
- CA10 (carbonic anhydrase 10 (inactive))
- CACNA1A (calcium voltage-gated channel subunit alpha1 A)
- CADPS2 (calcium dependent secretion activator 2)
- CALN1 (calneuron 1)
- CAMK4 (calcium/calmodulin dependent protein kinase IV)
- CAMKK2 (calcium/calmodulin dependent protein kinase kinase 2)
- CBLN1 (cerebellin 1 precursor)
- CBLN3 (cerebellin 3 precursor)
- CCDC175 (coiled-coil domain containing 175)
- CCDC177 (coiled-coil domain containing 177)
- CHD7 (chromodomain helicase DNA binding protein 7)
- CHN2 (chimerin 2)
- CLVS2 (clavesin 2)
- CNPY1 (canopy FGF signaling regulator 1)
- CNTN6 (contactin 6)
- CPLX4 (complexin 4)
- CRTAM (cytotoxic and regulatory T cell molecule)
- DIRAS2 (DIRAS family GTPase 2)
- DISP2 (dispatched RND transporter family member 2)
- EN2 (engrailed homeobox 2)
- ETV1 (ETS variant transcription factor 1)
- FGF3 (fibroblast growth factor 3)
- FSTL5 (follistatin like 5)
- GABRA6 (gamma-aminobutyric acid type A receptor subunit alpha6)
- GABRD (gamma-aminobutyric acid type A receptor subunit delta)
- GLCE (glucuronic acid epimerase)
- GPR137C (G protein-coupled receptor 137C)
- GPR158 (G protein-coupled receptor 158)
- GRIK2 (glutamate ionotropic receptor kainate type subunit 2)
- GRIN2C (glutamate ionotropic receptor NMDA type subunit 2C)
- GRM1 (glutamate metabotropic receptor 1)
- GRM4 (glutamate metabotropic receptor 4)
- KCNA1 (potassium voltage-gated channel subfamily A member 1)
- KCNC1 (potassium voltage-gated channel subfamily C member 1)
- KCND2 (potassium voltage-gated channel subfamily D member 2)
- KCNJ3 (potassium inwardly rectifying channel subfamily J member 3)
- KCNK1 (potassium two pore domain channel subfamily K member 1)
- KCNK9 (potassium two pore domain channel subfamily K member 9)
- LHX1 (LIM homeobox 1)
- MAB21L1 (mab-21 like 1)
- MEGF11 (multiple EGF like domains 11)
- MTCL1 (microtubule crosslinking factor 1)
- MTCL2 (microtubule crosslinking factor 2)
- MYT1 (myelin transcription factor 1)
- NEUROD1 (neuronal differentiation 1)
- NEUROD2 (neuronal differentiation 2)
- NPTX1 (neuronal pentraxin 1)
- NREP (neuronal regeneration related protein)
- NRXN3 (neurexin 3)
- OTX2 (orthodenticle homeobox 2)
- PAK5 (p21 (RAC1) activated kinase 5)
- PAX6 (paired box 6)
- PCDHGC4 (protocadherin gamma subfamily C, 4)
- PKIB (cAMP-dependent protein kinase inhibitor beta)
- POLB (DNA polymerase beta)
- PPFIA4 (PPFI scaffold protein A4)
- PRR35 (proline rich 35)
- RAB37 (RAB37, member RAS oncogene family)
- RAB3IP (RAB3A interacting protein)
- RELN (reelin)
- RIMS1 (regulating synaptic membrane exocytosis 1)
- RIT2 (Ras like without CAAX 2)
- RNF112 (ring finger protein 112)
- SCN2A (sodium voltage-gated channel alpha subunit 2)
- SH3GL2 (SH3 domain containing GRB2 like 2, endophilin A1)
- SHF (Src homology 2 domain containing F)
- SHISA8 (shisa family member 8)
- SLC35F4 (solute carrier family 35 member F4)
- SLC8A2 (solute carrier family 8 member A2)
- SPHKAP (SPHK1 interactor, AKAP domain containing)
- SRGAP2 (SLIT-ROBO Rho GTPase activating protein 2)
- SRGAP2B (SLIT-ROBO Rho GTPase activating protein 2B)
- SRRM3 (serine/arginine repetitive matrix 3)
- STXBP5L (syntaxin binding protein 5L)
- SYT2 (synaptotagmin 2)
- SYT4 (synaptotagmin 4)
- TIAM1 (TIAM Rac1 associated GEF 1)
- TLX3 (T cell leukemia homeobox 3)
- TMEM178A (transmembrane protein 178A)
- TMEM266 (transmembrane protein 266)
- TRIM67 (tripartite motif containing 67)
- TUBA8 (tubulin alpha 8)
- UNCX (UNC homeobox)
- VAX2 (ventral anterior homeobox 2)
- VSX1 (visual system homeobox 1)
- VWC2 (von Willebrand factor C domain containing 2)
- ZBTB18 (zinc finger and BTB domain containing 18)
- ZIC1 (Zic family zinc finger 1)
- ZIC2 (Zic family zinc finger 2)
- ZIC4 (Zic family zinc finger 4)
- ZIC5 (Zic family zinc finger 5)
- ZNF521 (zinc finger protein 521)
- ZP2 (zona pellucida glycoprotein 2)
